GO term: neuropeptide signaling pathway
Species: Drosophila melanogaster
Database: Gene Ontology annotations
Description: A G protein-coupled receptor signaling pathway initiated by a neuropeptide binding to its receptor on the surface of a target cell, and ending with the regulation of a downstream cellular process.
Identifier: GO:0007218
Synonyms: neuropeptide signalling pathway
Parent terms: is a G protein-coupled receptor signaling pathway
Aspect: biological process
Evidence codes: IBA biological aspect of ancestor; IDA direct assay; IEA electronic annotation; IEP expression pattern; IMP mutant phenotype; NAS non-traceable author statement; TAS traceable author statement

Genes annotated directly (52):
- Akh (Adipokinetic hormone): involved in, TAS PMID:11179818; IEP PMID:16441518
- amn (amnesiac): involved in, IEP PMID:11114336; TAS PMID:11179818
- AstA (Allatostatin A): involved in, NAS PMID:10891383; NAS PMID:11179818; IDA PMID:11527383
- AstA-R1 (Allatostatin A receptor 1): involved in, IDA PMID:11527383; IBA
- AstA-R2 (Allatostatin A receptor 2): involved in, IDA PMID:11527383; IBA
- AstC-R1 (Allatostatin C receptor 1): involved in, IDA PMID:12167655; IDA PMID:14555656
- AstC-R2 (Allatostatin C receptor 2): involved in, IDA PMID:12167655; IDA PMID:14555656
- Capa (Capability): involved in, IMP PMID:11959669; IDA PMID:12177421; IDA PMID:12459185; IDA PMID:16054112; 1 more
- CapaR (Capability receptor): involved in, IDA PMID:12177421; IDA PMID:12459185; IBA; IEA
- CCAP (Crustacean cardioactive peptide): involved in, IDA PMID:12646179
- CCAP-R (Crustacean cardioactive peptide receptor): involved in, IDA PMID:12646179; IBA
- CCHa1 (CCHamide-1): involved in, IDA PMID:21110953; IEA; IBA
- CCHa1-R (CCHamide-1 receptor): involved in, IDA PMID:14555656; IDA PMID:21110953
- CCHa2 (CCHamide-2): involved in, IDA PMID:21110953; IEA; IBA
- CCHa2-R (CCHamide-2 receptor): involved in, IDA PMID:21110953; IEA
- CCKLR-17D1 (Cholecystokinin-like receptor at 17D1): involved in, IDA PMID:11846406; IDA PMID:22885328; IBA
- CNMaR (CNMamide Receptor): involved in, IDA PMID:24796791
- Crz (Corazonin): involved in, TAS PMID:11179818; IDA PMID:14555656; IEP PMID:16441518
- CrzR (Corazonin receptor): involved in, IDA PMID:14555656; IBA
- Dsk (Drosulfakinin): involved in, NAS PMID:11179818; IDA PMID:11846406; IDA PMID:22885328
- Eh (Eclosion hormone): involved in, TAS PMID:11179818; IEA
- ETH (Ecdysis triggering hormone): involved in, TAS PMID:11179818; IEP PMID:16441518
- FMRFa (FMRFamide): involved in, IDA PMID:12218185; IEP PMID:16441518; IDA PMID:30110323; IEA
- FMRFaR (FMRFamide Receptor): involved in, IDA PMID:12218185; IDA PMID:14555656; IMP PMID:30110323; IBA
- Hug (Hugin): involved in, NAS PMID:12171930; IDA PMID:12951076; IEP PMID:16441518
- ITP (Ion transport peptide): involved in, NAS PMID:11179818; IEP PMID:19565664
- Lk (Leucokinin): involved in, NAS PMID:11179818
- Mip (Myoinhibiting peptide precursor): involved in, NAS PMID:11179818; IDA PMID:11181081
- Ms (Myosuppressin): involved in, TAS PMID:11179818; IDA PMID:12907701; IEP PMID:16441518
- MsR1 (Myosuppressin receptor 1): involved in, IDA PMID:12907701; IDA PMID:14555656
- MsR2 (Myosuppressin receptor 2): involved in, IDA PMID:12907701; IDA PMID:14555656
- NPF (neuropeptide F): involved in, TAS PMID:11179818; IDA PMID:14555656; IEP PMID:19565664
- NPFR (Neuropeptide F receptor): involved in, IDA PMID:11897397; IDA PMID:14555656; IBA; IEA
- Nplp1 (Neuropeptide-like precursor 1): involved in, NAS PMID:12171930
- Nplp2 (Neuropeptide-like precursor 2): involved in, NAS PMID:12171930
- Nplp3 (Neuropeptide-like precursor 3): involved in, NAS PMID:12171930
- Nplp4 (Neuropeptide-like precursor 4): involved in, NAS PMID:12171930
- Pdf (Pigment-dispersing factor): involved in, TAS PMID:11179818; IDA PMID:16242407; IEP PMID:19565664
- Pdfr (Pigment-dispersing factor receptor): involved in, IDA PMID:16242407
- PK1-R (Pyrokinin 1 receptor): involved in, IDA PMID:16054112; IBA
- PK2-R1 (Pyrokinin 2 receptor 1): involved in, IDA PMID:12951076; IBA
- PK2-R2 (Pyrokinin 2 receptor 2): involved in, IDA PMID:12951076; IBA
- Proc (Proctolin): involved in, IDA PMID:12804582
- Proc-R (Proctolin receptor): involved in, IDA PMID:12804582; IDA PMID:14555656; IBA
- rk (rickets): involved in, IDA PMID:15703293
- RYa-R (RYamide receptor): involved in, IBA; IEA
- SIFa (SIFamide): involved in, IDA PMID:16378592; IMP (part of male mating behavior) PMID:41035691
- SIFaR (SIFamide receptor): involved in, IDA PMID:16378592; IMP (part of male mating behavior) PMID:41035691
- sNPF (short neuropeptide F precursor): involved in, IDA PMID:12171930; IDA PMID:12887405; IEP PMID:16441518; IEP PMID:19565664
- sNPF-R (short neuropeptide F receptor): involved in, IDA PMID:12887405; IBA
- TkR86C (Tachykinin-like receptor at 86C): involved in, IDA PMID:14555656; IBA
- TkR99D (Tachykinin-like receptor at 99D): involved in, IDA PMID:14555656; IBA

Genes annotated directly: involved in, IEA (14):
Dh44-R1 TrissinR CG33639 Lgr1 Lgr4 Dh31-R ETHR 7B2 Lkr hec Dh44-R2 Lgr3 CG13229 AkhR

Genes annotated directly: involved in, IBA (6):
CCKLR-17D3, CG13575, CG13579, CG13995, CG30340, CG32547
